GO term: proteoglycan sulfotransferase activity
Species: Rattus norvegicus
Database: Gene Ontology annotations
Description: Catalysis of the reaction: 3'-phosphoadenosine 5'-phosphosulfate + proteoglycan = adenosine 3',5'-bisphosphate + proteoglycan sulfate. A proteoglycan is a glycoprotein whose carbohydrate units are glycosaminoglycans.
Identifier: GO:0050698
Synonyms: proteoglycan sulphotransferase activity
Parent terms: is a sulfotransferase activity
Child terms with annotated genes: chondroitin sulfotransferase activity (6); heparan sulfate sulfotransferase activity (15); keratan sulfotransferase activity (3); dermatan sulfotransferase activity (6)
Aspect: molecular function
Evidence codes: IDA direct assay; IEA electronic annotation; ISO sequence orthology

Genes annotated directly (1):
- Chst3 (carbohydrate sulfotransferase 3): enables, IDA PMID:15324304; IEA; ISO

Further genes annotated to more specific terms (25):
- Chst1 (carbohydrate sulfotransferase 1)
- Chst11 (carbohydrate sulfotransferase 11)
- Chst12 (carbohydrate sulfotransferase 12)
- Chst13 (carbohydrate sulfotransferase 13)
- Chst14 (carbohydrate sulfotransferase 14)
- Chst6 (carbohydrate sulfotransferase 6)
- Chst7 (carbohydrate sulfotransferase 7)
- Chst8 (carbohydrate sulfotransferase 8)
- Chst9 (carbohydrate sulfotransferase 9)
- Hs2st1 (heparan sulfate 2-O-sulfotransferase 1)
- Hs3st1 (heparan sulfate-glucosamine 3-sulfotransferase 1)
- Hs3st2 (heparan sulfate-glucosamine 3-sulfotransferase 2)
- Hs3st3a1 (heparan sulfate-glucosamine 3-sulfotransferase 3A1)
- Hs3st3b1 (heparan sulfate-glucosamine 3-sulfotransferase 3B1)
- Hs3st4 (heparan sulfate-glucosamine 3-sulfotransferase 4)
- Hs3st5 (heparan sulfate-glucosamine 3-sulfotransferase 5)
- Hs3st6 (heparan sulfate-glucosamine 3-sulfotransferase 6)
- Hs6st1 (heparan sulfate 6-O-sulfotransferase 1)
- Hs6st2 (heparan sulfate 6-O-sulfotransferase 2)
- Hs6st3 (heparan sulfate 6-O-sulfotransferase 3)
- Ndst1 (N-deacetylase and N-sulfotransferase 1)
- Ndst2 (N-deacetylase and N-sulfotransferase 2)
- Ndst3 (N-deacetylase and N-sulfotransferase 3)
- Ndst4 (N-deacetylase and N-sulfotransferase 4)
- Ust (uronyl-2-sulfotransferase)
